# NR1H4 (nuclear receptor subfamily 1 group H member 4)

Organism: Homo sapiens
Source: ChEA3 tissue library, cervix
Content: genes co-expressed with the factor in samples of this tissue

Co-expressed genes (300):
RBM11, VEGFC, ZNF726, CLTRN, SDC4, CYP2J2, PCNPP3, CXCL1, ZNF878, ZP4, AC097711.1, ZNF670, IFIT5, BEX1, IL1A, XIRP2, SH2D5, HOXA2, ZNF730, C18orf54, BMAL2, SERPINA6, LNX2, GMNC, OLFM3,
SOX30, STEAP1, GPR19, SNAI2, TFPI2, RP11-402P6.12, MAGEE1, ZBED2, RBM46, PPP4R4, FAM110C, RP11-1365D11.1, CPNE4, RMI1, DTX3L, C1orf116, LCE3E, RPSAP52, B4GALT5, BTC, TDRD7, CYP24A1, C14orf39, IRF6, MAJIN,
SLC26A7, EFNB2, RIGI, PREP, IFIT1, ELOVL4, BNC1, FGF5, IFNL1, ALOXE3, ITGB6, WIF1, RGS20, COL22A1, NRCAM, TBX18, RP11-193H5.2, LAMC2, ZNF658B, RP11-85G20.2, MAP4K4, PTPRZ1, PI4K2B, RPL7AP28, GPR87,
ADGRF4, IFNL2, IFNL3, HMGN2P31, STEAP1B, ZNF625-ZNF20, ZNF560, ZNF518B, AD000091.3, MSMB, DENR, IFI44, OR2W3, BNIP3P4, MRGPRX3, PFN2, PTBP3, DCK, ARB2BP, LAMA3, PMAIP1, WNT9A, INSYN2B, PLPPR5, NEDD1,
NET1, RNF19B, KRT16P4, GINS1, CGB8, DDX60, RP11-478C6.6, IGKV1OR-2, IL36G, FGD6, ZNF879, RPS26P4, KDF1, MATN3, TDRP, TGFA, VTA1, SQOR, RSPO4, ANKRD20A10P, IFIT3, ELK3, EXOC5, HMGB1, GPR180,
OASL, AC079776.4, PPP1R14C, C18orf63, AC006116.27, SLFN5, NHLRC1, CTSV, RAB38, DCBLD2, INHBA, PNLIPRP3, TRNP1, THSD7B, SLFN13, FLRT3, GSTCD, S100A14, BIK, ACTBL2, SCOC, NPFFR2, C2CD4C, MBOAT2, FAM3C2P,
HSPE1P3, CTB-60B18.15, ARG2, NAA20, ELAVL2, RP11-83M16.3, S100A2, ALKBH8, HSF2BP, KCNQ5, CORO1C, STAT1, PCDHAC1, B3GNT5, DEFB4B, GALNT3, YWHAZ, CDC42, RPS17P11, BEX2, TP63, ARL6, SMARCA5, TSPAN16, CDH3,
ZNF697, NEK2P4, UAP1, HERC6, CTC-454I21.3, EVA1A, BMS1P15, GS1-44D20.1, KPNA4, VEZT, FAM3C, IFIT2, CGB2, CGB7, UBA6, HNRNPA1P8, CDK15, ZNF658, CMPK2, ZNF542P, ZNF204P, UBE2D3, MSANTD3, PTGES3, ARSI,
GYG1P1, MACROH2A2, STK24P1, OTUD4P1, AC087762.1, RIPPLY2, ARMC10P1, ALCAM, IFT52, TUBAL3, RP11-420O16.2, EPHB2, RNF128, ARF6, F3, TEX30, GABRA5, HMGA2, FOXD1, CGGBP1, APCDD1L, ZNF732, ARL4C, EMB, SERPINB5,
VSTM2L, GSTP1, GPAT2, PARP9, FGFBP1, DEPDC1B, EEF1A1P27, FBXL21P, HTR7, WASF3, RPL29P19, EEF1A1P1, TIGD4, HMGA1P1, SERPINB7, FHOD3, PALM2AKAP2, ZFP36L1, PPIAP9, RAG1, FDX1P1, MYH16, IFIH1, RP11-1070B7.2, ESM1,
PPP2R5E, QRFPR, CDC50B, MLF1, ALDH1A3, PHYHIPL, PRKCQ, IFNLR1, TRPC1, RADX, CDHR1, LTA, ACTG1P11, ACTG1P2, YWHAE, FKBP5, ACTR2, TNFAIP3, BMS1P13, SPIN1, BNIP3P17, NAA50, METAP1, ARHGEF35, GOLT1A,
CTCFL, CLDN12, DBF4P1, RP11-420K14.3, LHX1, PCNP, EDARADD, NMBR, CD2AP, HSPE1-MOB4, CAMK2N1, COL17A1, STYK1, SOX9, INPP4B, CNTNAP3P2, DUSP10, LRRC8C, YWHAQ, AC136612.1, GRIP1, KLF7, PLS1, ITCH, CTB-60B18.22
